GO term: anaphase-promoting complex binding
Species: Macaca mulatta
Database: Gene Ontology annotations
Description: Binding to an anaphase-promoting complex. A ubiquitin ligase complex that degrades mitotic cyclins and anaphase inhibitory protein, thereby triggering sister chromatid separation and exit from mitosis.
Identifier: GO:0010997
Synonyms: APC binding
Parent terms: is a protein-containing complex binding
Aspect: molecular function
Evidence codes: IBA biological aspect of ancestor; IEA electronic annotation

Genes annotated directly (4):
- CDC20B (cell division cycle 20B): enables, IBA; IEA
- FZR1 (fizzy and cell division cycle 20 related 1): enables, IEA; IBA
- CDC20 (cell division cycle 20): enables, IBA; IEA
- CLSPN (claspin): enables, IBA; IEA

Genes annotated directly: enables, IEA (4):
- FBXO5 (F-box protein 5)
- PLK1 (polo like kinase 1)
- UBE2S (ubiquitin conjugating enzyme E2 S)
- CCNF (cyclin F)
